Set: PMC5242433 F6
Species: Homo sapiens
Database: Enrichr library PFOCR Pathways 2023
Study: PMC5242433
Set type: genes read from a pathway figure of a published paper
Resource: https://pfocr.wikipathways.org/

Genes (11):
- BUB3 (BUB3 mitotic checkpoint protein)
- RAD21 (RAD21 cohesin complex component)
- DBF4 (DBF4-CDC7 kinase regulatory subunit)
- CDK7 (cyclin dependent kinase 7)
- SMAD4 (SMAD family member 4)
- MDM2 (MDM2 proto-oncogene)
- PCNA (proliferating cell nuclear antigen)
- CDC45 (cell division cycle 45)
- SKP2 (S-phase kinase associated protein 2)
- CDK2 (cyclin dependent kinase 2)
- ORC6 (origin recognition complex subunit 6)
